Dopamine D4 receptor (D4R)
Therapeutic Target Database, successful target

Gene: DRD4
Synonyms: DRD4; D(2C)D(4) dopamine receptor dopamine receptor
Class: GPCR rhodopsin
Function: Dopamine receptor responsible for neuronal signaling in the mesolimbic system of the brain, an area of the brain that regulates emotion and complex behavior. Its activity is mediated by G proteins which inhibit adenylyl cyclase. Modulates the circadian rhythm of contrast sensitivity by regulating the rhythmic expression of NPAS2 in the retinal ganglion cells.

Drugs by highest clinical status
Approved: Clozapine (modulator); Phenyltoloxamine (inhibitor)
Phase 3: CM-2395 (agonist)
Phase 2: L-745,870 (antagonist); RP5063 (partial agonist)
Phase 1: NGD 94-1 (antagonist)
Discontinued in Phase 2: ABT-724 (agonist); Lu-35138 (antagonist)
Discontinued in Phase 1: NGD-94-4 (modulator)
Preclinical: PD-165167 (antagonist); SPI-376 (binder); U-99363E (binder)
Terminated: Sonepiprazole (binder); Belaperidone (antagonist); YM-43611 (modulator); BIMG80 (modulator); A-80426 (inhibitor)
Investigative: RBI257 (antagonist); E-1455 (modulator); ABT-670 (inhibitor); A412997 (agonist); ML398 (antagonist); Ro 10-4548 (antagonist); FAUC213 (agonist); [125I]L750667 (antagonist); U101958 (antagonist); A-425444 (inhibitor); A-381393 (antagonist); JL-18 (inhibitor); FAUC 113 (antagonist); CP-226269 (agonist); L-750,667 (antagonist); TKP-1002 (modulator); PF-592379 (agonist); (4-Phenylethynyl-cyclohex-3-enyl)-dipropyl-amine (inhibitor); [2-(1H-Benzoimidazol-4-yloxy)-ethyl]-benzyl-amine (inhibitor); 4-[2-(2-Benzyl-phenoxy)-ethyl]-morpholine (inhibitor); 4-(4-Benzyl-piperazin-1-yl)-1H-benzoimidazole (inhibitor); 1-Benzyl-4-(3-oxazol-5-yl-pyrrol-1-yl)-piperidine (inhibitor); 3-(4-Phenyl-piperazin-1-ylmethyl)-1H-indole (inhibitor); N-(4-Propylaminobutyl)-4-biphenylcarboxamide (inhibitor); 1-Benzyl-4-pyrrol-1-yl-piperidine (inhibitor); Benzyl-[2-(1H-indazol-4-yloxy)-ethyl]-amine (inhibitor); 3-(4-Methyl-piperidin-1-ylmethyl)-1H-indole (inhibitor); Benzyl-[2-(1H-indol-4-yloxy)-ethyl]-amine (inhibitor); 4-(2-Benzylamino-ethoxy)-1,3-dihydro-indol-2-one (inhibitor); L-741626 (inhibitor); (4-Ethynyl-cyclohex-3-enyl)-dipropyl-amine (inhibitor); 4-(4-Benzyl-piperazin-1-yl)-1H-indole (inhibitor); 3-(4-Phenyl-piperidin-1-ylmethyl)-1H-indole (inhibitor); 4-(4-Benzyl-piperazin-1-yl)-7-bromo-1H-indole (inhibitor); [3H]N-methylspiperone (antagonist); 4-(4-Benzyl-piperazin-1-yl)-5-chloro-1H-indole (inhibitor); 1-[2-(2-Benzyl-phenoxy)-ethyl]-pyrrolidine (inhibitor); 1-Benzyl-4-(2-ethynyl-pyrrol-1-yl)-piperidine (inhibitor); 1-Benzyl-4-(2-iodo-pyrrol-1-yl)-piperidine (inhibitor); QUINPIROLE (inhibitor); 1-(4-(1H-pyrazol-1-yl)benzyl)-4-phenylpiperazine (inhibitor); UH-232 (inhibitor); 3-(2-Benzylamino-ethoxy)-phenol (inhibitor); N-(4-Dipropylaminobutyl)-4-biphenylcarboxamide (inhibitor); nafadotride (antagonist); 1-Benzyl-4-(2-oxazol-5-yl-pyrrol-1-yl)-piperidine (inhibitor); L-741742 (inhibitor); 1-Dibenzo[b,f]oxepin-10-yl-4-methyl-piperazine (inhibitor); 1-[3-(2-Benzyl-phenoxy)-propyl]-pyrrolidine (inhibitor); STEPHOLIDINE (inhibitor); FLUTROLINE (inhibitor); 1-[2-(2-Benzyl-phenoxy)-ethyl]-piperidine (inhibitor); PG-01037 (inhibitor); piribedil (antagonist); [3H]spiperone (antagonist); SB-271046 (inhibitor); FLUMEZAPINE (inhibitor); ISOLOXAPINE (inhibitor); ISOCLOZAPINE (inhibitor); (+/-)-nantenine (inhibitor)
